Set: MP:0006345 absent second pharyngeal arch
Species: Mus musculus
Database: Enrichr library MGI Mammalian Phenotype 2017
Set type: genes associated with a phenotype

Genes (9):
- Efnb2 (ephrin B2)
- Elp1 (elongator complex protein 1)
- Fgfr1 (fibroblast growth factor receptor 1)
- Foxo1 (forkhead box O1)
- Grb2 (growth factor receptor bound protein 2)
- Hif1a (hypoxia inducible factor 1, alpha subunit)
- Tbx1 (T-box 1)
- Mib1 (MIB E3 ubiquitin protein ligase 1)
- Prdm1 (PR domain containing 1, with ZNF domain)
